Organism: Homo sapiens
Source: Probes & Drugs

Targets (4):
- ADRB1 (adrenoceptor beta 1): antagonist; drug target
- ADRB2 (adrenoceptor beta 2): antagonist; drug target
- ADRB3 (adrenoceptor beta 3): antagonist; drug target
- HTR1A (5-hydroxytryptamine receptor 1A): biochemical pActivity 6.53

Compound: DILEVALOL
